# Prostate_Nanni06_70genes

Organism: Homo sapiens
Source: GeneSigDB
Tissue: Prostate
Study organism: Human
Platform: affy_U133A
Source paper: PMID 16513839, Table31

Table 3. Intersect PAM-SAM Analysis of Recurrent versus Nonrecurrent Patients

Genes (70):
ADO ANP32E ARHGAP29 ARNT BICD2 BOP1 BTG3 BUB3 CAPZA1 CAV2 CCNB2 CEP68 CHIC2 CITED2 COPS3 CYCS DDX21 DPM1 EIF3C ELAVL1 ETV5 H2AX HNRNPAB HSP90AA1 IER5
KAT6B KCTD5 KPNA2 LIN7C LRRC17 LRRC59 LYPLA1 MAP7 MAPRE1 MED6 MRPL42 MRPS17 NIPA2 PHLDA2 POMP POP5 PPP2CA PSMA2 PSMD12 PSMD14 PSMD3 PTGES3 RACGAP1 RAP1A RECQL
RP11-298C3.2 RPA1 RPS20 SMS SNRPA1 SRRM1 SRSF9 STK17A SYNCRIP TIMM17A TMX2 TOP1 TSC22D2 TSPYL1 TSR1 UBE2M USP14 WIF1 WSB2 ZWINT
